Organism: Saccharomyces cerevisiae S288C
Source: Saccharomyces Genome Database phenotype annotations (part 4 of 7)

Genes whose perturbation gives this phenotype, continued:
- HAP4: null, homozygous diploid, systematic mutation set, pooled mutants subject to three cycles of growth to post-dia, 2-fold or greater decreased survival after the treatment PMID:20963216
- QRI5: null, homozygous diploid, systematic mutation set, pooled mutants subject to three cycles of growth to post-dia, 2-fold or greater decreased survival after the treatment PMID:20963216
- RPS1B: null, homozygous diploid, systematic mutation set, mutant displays greatly reduced growth in rich medium after exposure to air-drying stress for one da PMID:18224659
- AEP2 (Aep2p): null, homozygous diploid, systematic mutation set, mutant displays greatly reduced growth in rich medium after exposure to air-drying stress for one da PMID:18224659
- SNF5: null, homozygous diploid, systematic mutation set, mutant displays greatly reduced growth in rich medium after exposure to air-drying stress for one da PMID:18224659
- PNT1: null, homozygous diploid, systematic mutation set, pooled mutants subject to three cycles of growth to post-dia, 2-fold or greater decreased survival after the treatment PMID:20963216
- SSE1: null, homozygous diploid, systematic mutation set, mutant displays greatly reduced growth in rich medium after exposure to air-drying stress for one da PMID:18224659
- FMP27: null, systematic mutation set, less than 10% viability after dehydration stress PMID:22181064
- LRS4: null, homozygous diploid, systematic mutation set, pooled mutants subject to three cycles of growth to post-dia, 2-fold or greater decreased survival after the treatment PMID:20963216
- ACF2: null, systematic mutation set, less than 10% viability after dehydration stress PMID:22181064
- YNR042W: null, homozygous diploid, systematic mutation set, pooled mutants subject to three cycles of growth to post-dia, 2-fold or greater decreased survival after the treatment PMID:20963216
- MET22 (3'(2'),5'-bisphosphate nucleotidase): null, homozygous diploid, systematic mutation set, pooled mutants subject to three cycles of growth to post-dia, 2-fold or greater decreased survival after the treatment PMID:20963216
- STF2 (ATPase-stabilizing factor family protein): null, classical genetics PMID:22442684
- YGL072C: null, homozygous diploid, systematic mutation set, mutant displays greatly reduced growth in rich medium after exposure to air-drying stress for one da PMID:18224659
- DAT1: null, homozygous diploid, systematic mutation set, pooled mutants subject to three cycles of growth to post-dia, 2-fold or greater decreased survival after the treatment PMID:20963216
- SLT2: null, homozygous diploid, systematic mutation set, pooled mutants subject to three cycles of growth to post-dia, 2-fold or greater decreased survival after the treatment PMID:20963216
- CIN4: null, homozygous diploid, systematic mutation set, pooled mutants subject to three cycles of growth to post-dia, 2-fold or greater decreased survival after the treatment PMID:20963216
- RPL41A: null, homozygous diploid, systematic mutation set, mutant displays greatly reduced growth in rich medium after exposure to air-drying stress for one da PMID:18224659
- PAH1: null, classical genetics, stationary | desiccated (14days), significant reduction in viability of the stationary-phase null mutant desiccated for 14 days PMID:33167888
- VID22: null, homozygous diploid, systematic mutation set, mutant displays greatly reduced growth in rich medium after exposure to air-drying stress for one da PMID:18224659
- ATG27: null, homozygous diploid, systematic mutation set, pooled mutants subject to three cycles of growth to post-dia, 2-fold or greater decreased survival after the treatment PMID:20963216
- PPM1: null, homozygous diploid, systematic mutation set, pooled mutants subject to three cycles of growth to post-dia, 2-fold or greater decreased survival after the treatment PMID:20963216
- FTR1: null, homozygous diploid, systematic mutation set, pooled mutants subject to three cycles of growth to post-dia, 2-fold or greater decreased survival after the treatment PMID:20963216; null, systematic mutation set, less than 10% viability after dehydration stress PMID:22181064
- SRP40: null, homozygous diploid, systematic mutation set, pooled mutants subject to three cycles of growth to post-dia, 2-fold or greater decreased survival after the treatment PMID:20963216
- GLY1: null, homozygous diploid, systematic mutation set, mutant displays greatly reduced growth in rich medium after exposure to air-drying stress for one da PMID:18224659
- PBS2: null, homozygous diploid, systematic mutation set, pooled mutants subject to three cycles of growth to post-dia, 2-fold or greater decreased survival after the treatment PMID:20963216
- MAL11: null, homozygous diploid, systematic mutation set, pooled mutants subject to three cycles of growth to post-dia, 2-fold or greater decreased survival after the treatment PMID:20963216
- SLM5: null, homozygous diploid, systematic mutation set, pooled mutants subject to three cycles of growth to post-dia, 2-fold or greater decreased survival after the treatment PMID:20963216
- BUD21: null, homozygous diploid, systematic mutation set, pooled mutants subject to three cycles of growth to post-dia, 2-fold or greater decreased survival after the treatment PMID:20963216
- IKI3 (Elongator subunit IKI3): null, homozygous diploid, systematic mutation set, pooled mutants subject to three cycles of growth to post-dia, 2-fold or greater decreased survival after the treatment PMID:20963216
- SEC72: null, homozygous diploid, systematic mutation set, pooled mutants subject to three cycles of growth to post-dia, 2-fold or greater decreased survival after the treatment PMID:20963216
- COQ6: null, homozygous diploid, systematic mutation set, pooled mutants subject to three cycles of growth to post-dia, 2-fold or greater decreased survival after the treatment PMID:20963216
- HOG1: null, homozygous diploid, systematic mutation set, mutant displays greatly reduced growth in rich medium after exposure to air-drying stress for one da PMID:18224659; null, homozygous diploid, systematic mutation set, pooled mutants subject to three cycles of growth to post-dia, 2-fold or greater decreased survival after the treatment PMID:20963216
- PGD1: null, homozygous diploid, systematic mutation set, mutant displays greatly reduced growth in rich medium after exposure to air-drying stress for one da PMID:18224659
- UBX3 (clathrin-mediated endocytosis regulator UBX3): null, systematic mutation set, less than 10% viability after dehydration stress PMID:22181064
- YFL013W-A: null, homozygous diploid, systematic mutation set, pooled mutants subject to three cycles of growth to post-dia, 2-fold or greater decreased survival after the treatment PMID:20963216
- SEC22: null, homozygous diploid, systematic mutation set, mutant displays greatly reduced growth in rich medium after exposure to air-drying stress for one da PMID:18224659
- ROM2: null, homozygous diploid, systematic mutation set, mutant displays greatly reduced growth in rich medium after exposure to air-drying stress for one da PMID:18224659
- YBR027C: null, homozygous diploid, systematic mutation set, pooled mutants subject to three cycles of growth to post-dia, 2-fold or greater decreased survival after the treatment PMID:20963216
- PTH2: null, systematic mutation set, less than 10% viability after dehydration stress PMID:22181064
- SPT4: null, homozygous diploid, systematic mutation set, pooled mutants subject to three cycles of growth to post-dia, 2-fold or greater decreased survival after the treatment PMID:20963216
- DID2: null, homozygous diploid, systematic mutation set, pooled mutants subject to three cycles of growth to post-dia, 2-fold or greater decreased survival after the treatment PMID:20963216
- EAF1: null, homozygous diploid, systematic mutation set, mutant displays greatly reduced growth in rich medium after exposure to air-drying stress for one da PMID:18224659
- YOR309C: null, homozygous diploid, systematic mutation set, pooled mutants subject to three cycles of growth to post-dia, 2-fold or greater decreased survival after the treatment PMID:20963216
- TPP1: null, homozygous diploid, systematic mutation set, pooled mutants subject to three cycles of growth to post-dia, 2-fold or greater decreased survival after the treatment PMID:20963216
- YJL193W: null, homozygous diploid, systematic mutation set, pooled mutants subject to three cycles of growth to post-dia, 2-fold or greater decreased survival after the treatment PMID:20963216
- PXL1: null, systematic mutation set, less than 10% viability after dehydration stress PMID:22181064
- DID4: null, homozygous diploid, systematic mutation set, pooled mutants subject to three cycles of growth to post-dia, 2-fold or greater decreased survival after the treatment PMID:20963216
- RSM19: null, homozygous diploid, systematic mutation set, pooled mutants subject to three cycles of growth to post-dia, 2-fold or greater decreased survival after the treatment PMID:20963216
- SIP18: null, classical genetics, desiccation at 90% RH for 14 hr PMID:21420397; null, classical genetics, less than 10% viability after dehydration stress PMID:22181064; null, systematic mutation set, less than 10% viability after dehydration stress PMID:22181064; 1 more
- BAS1: null, homozygous diploid, systematic mutation set, pooled mutants subject to three cycles of growth to post-dia, 2-fold or greater decreased survival after the treatment PMID:20963216
- RPS23A: null, homozygous diploid, systematic mutation set, pooled mutants subject to three cycles of growth to post-dia, 2-fold or greater decreased survival after the treatment PMID:20963216
- GTF1: null, homozygous diploid, systematic mutation set, mutant displays greatly reduced growth in rich medium after exposure to air-drying stress for one da PMID:18224659; null, homozygous diploid, systematic mutation set, pooled mutants subject to three cycles of growth to post-dia, 2-fold or greater decreased survival after the treatment PMID:20963216
- DIA2: null, homozygous diploid, systematic mutation set, mutant displays greatly reduced growth in rich medium after exposure to air-drying stress for one da PMID:18224659
- FYV6: null, homozygous diploid, systematic mutation set, mutant displays greatly reduced growth in rich medium after exposure to air-drying stress for one da PMID:18224659
- YGR160W: null, homozygous diploid, systematic mutation set, mutant displays greatly reduced growth in rich medium after exposure to air-drying stress for one da PMID:18224659
- IES5 (Ies5p): null, homozygous diploid, systematic mutation set, pooled mutants subject to three cycles of growth to post-dia, 2-fold or greater decreased survival after the treatment PMID:20963216
- ORM2: null, systematic mutation set, less than 10% viability after dehydration stress PMID:22181064
- ALF1: null, homozygous diploid, systematic mutation set, pooled mutants subject to three cycles of growth to post-dia, 2-fold or greater decreased survival after the treatment PMID:20963216
- SWD1: null, homozygous diploid, systematic mutation set, pooled mutants subject to three cycles of growth to post-dia, 2-fold or greater decreased survival after the treatment PMID:20963216
- NIP100: null, homozygous diploid, systematic mutation set, pooled mutants subject to three cycles of growth to post-dia, 2-fold or greater decreased survival after the treatment PMID:20963216
- RAD57: null, homozygous diploid, systematic mutation set, mutant displays greatly reduced growth in rich medium after exposure to air-drying stress for one da PMID:18224659; null, homozygous diploid, systematic mutation set, pooled mutants subject to three cycles of growth to post-dia, 2-fold or greater decreased survival after the treatment PMID:20963216
- SED4: null, homozygous diploid, systematic mutation set, pooled mutants subject to three cycles of growth to post-dia, 2-fold or greater decreased survival after the treatment PMID:20963216
- VIK1: null, homozygous diploid, systematic mutation set, pooled mutants subject to three cycles of growth to post-dia, 2-fold or greater decreased survival after the treatment PMID:20963216
- SSK2: null, homozygous diploid, systematic mutation set, pooled mutants subject to three cycles of growth to post-dia, 2-fold or greater decreased survival after the treatment PMID:20963216
- PET122: null, homozygous diploid, systematic mutation set, mutant displays greatly reduced growth in rich medium after exposure to air-drying stress for one da PMID:18224659; null, homozygous diploid, systematic mutation set, pooled mutants subject to three cycles of growth to post-dia, 2-fold or greater decreased survival after the treatment PMID:20963216; null, systematic mutation set, less than 10% viability after dehydration stress PMID:22181064
- POC4: null, homozygous diploid, systematic mutation set, pooled mutants subject to three cycles of growth to post-dia, 2-fold or greater decreased survival after the treatment PMID:20963216
- FMC1: null, homozygous diploid, systematic mutation set, pooled mutants subject to three cycles of growth to post-dia, 2-fold or greater decreased survival after the treatment PMID:20963216
- RIM21 (Rim21p): null, systematic mutation set, less than 10% viability after dehydration stress PMID:22181064
- YAP1: null, classical genetics, mutants grown to post-diauxic phase and then subject to desi, moderately affected with 35-60% survival after desiccation PMID:20963216
- QCR8 (ubiquinol--cytochrome-c reductase subunit 8): null, homozygous diploid, systematic mutation set, pooled mutants subject to three cycles of growth to post-dia, 2-fold or greater decreased survival after the treatment PMID:20963216
- STP4: null, homozygous diploid, systematic mutation set, pooled mutants subject to three cycles of growth to post-dia, 2-fold or greater decreased survival after the treatment PMID:20963216
- DGR2: null, homozygous diploid, systematic mutation set, pooled mutants subject to three cycles of growth to post-dia, 2-fold or greater decreased survival after the treatment PMID:20963216
- TIF4631: null, homozygous diploid, systematic mutation set, mutant displays greatly reduced growth in rich medium after exposure to air-drying stress for one da PMID:18224659
- RPL24A: null, homozygous diploid, systematic mutation set, pooled mutants subject to three cycles of growth to post-dia, 2-fold or greater decreased survival after the treatment PMID:20963216
- UBP8: null, homozygous diploid, systematic mutation set, pooled mutants subject to three cycles of growth to post-dia, 2-fold or greater decreased survival after the treatment PMID:20963216
- TSL1: null, classical genetics, mutants grown to post-diauxic phase and then subject to desi, moderately affected with 35-60% survival after desiccation PMID:20963216
- HEL2: null, homozygous diploid, systematic mutation set, pooled mutants subject to three cycles of growth to post-dia, 2-fold or greater decreased survival after the treatment PMID:20963216
- YLR169W: null, homozygous diploid, systematic mutation set, pooled mutants subject to three cycles of growth to post-dia, 2-fold or greater decreased survival after the treatment PMID:20963216
- ABF2: null, homozygous diploid, systematic mutation set, pooled mutants subject to three cycles of growth to post-dia, 2-fold or greater decreased survival after the treatment PMID:20963216
- CBP4: null, homozygous diploid, systematic mutation set, pooled mutants subject to three cycles of growth to post-dia, 2-fold or greater decreased survival after the treatment PMID:20963216
- YDL041W: null, homozygous diploid, systematic mutation set, mutant displays greatly reduced growth in rich medium after exposure to air-drying stress for one da PMID:18224659
- CHC1: null, homozygous diploid, systematic mutation set, mutant displays greatly reduced growth in rich medium after exposure to air-drying stress for one da PMID:18224659
- MCK1: null, homozygous diploid, systematic mutation set, pooled mutants subject to three cycles of growth to post-dia, 2-fold or greater decreased survival after the treatment PMID:20963216
- GEP4: null, homozygous diploid, systematic mutation set, mutant displays greatly reduced growth in rich medium after exposure to air-drying stress for one da PMID:18224659; null, homozygous diploid, systematic mutation set, pooled mutants subject to three cycles of growth to post-dia, 2-fold or greater decreased survival after the treatment PMID:20963216
- VPS69: null, homozygous diploid, systematic mutation set, mutant displays greatly reduced growth in rich medium after exposure to air-drying stress for one da PMID:18224659
- AFG3 (AAA family ATPase AFG3): null, homozygous diploid, systematic mutation set, mutant displays greatly reduced growth in rich medium after exposure to air-drying stress for one da PMID:18224659; null, homozygous diploid, systematic mutation set, pooled mutants subject to three cycles of growth to post-dia, 2-fold or greater decreased survival after the treatment PMID:20963216
- RPL37B: null, homozygous diploid, systematic mutation set, pooled mutants subject to three cycles of growth to post-dia, 2-fold or greater decreased survival after the treatment PMID:20963216
- YOR200W: null, homozygous diploid, systematic mutation set, pooled mutants subject to three cycles of growth to post-dia, 2-fold or greater decreased survival after the treatment PMID:20963216
- YPL205C: null, homozygous diploid, systematic mutation set, pooled mutants subject to three cycles of growth to post-dia, 2-fold or greater decreased survival after the treatment PMID:20963216
- RRG1: null, homozygous diploid, systematic mutation set, mutant displays greatly reduced growth in rich medium after exposure to air-drying stress for one da PMID:18224659
- ADH3: null, homozygous diploid, systematic mutation set, pooled mutants subject to three cycles of growth to post-dia, 2-fold or greater decreased survival after the treatment PMID:20963216
- INO1: null, classical genetics, mutants grown to post-diauxic phase and then subject to desi, moderately affected with 35-60% survival after desiccation PMID:20963216
- YML122C: null, homozygous diploid, systematic mutation set, mutant displays greatly reduced growth in rich medium after exposure to air-drying stress for one da PMID:18224659
- SAP190: null, homozygous diploid, systematic mutation set, pooled mutants subject to three cycles of growth to post-dia, 2-fold or greater decreased survival after the treatment PMID:20963216
- RCI37: null, homozygous diploid, systematic mutation set, pooled mutants subject to three cycles of growth to post-dia, 2-fold or greater decreased survival after the treatment PMID:20963216
- VMA2: null, homozygous diploid, systematic mutation set, mutant displays greatly reduced growth in rich medium after exposure to air-drying stress for one da PMID:18224659
- MRPL51: null, homozygous diploid, systematic mutation set, mutant displays greatly reduced growth in rich medium after exposure to air-drying stress for one da PMID:18224659; null, homozygous diploid, systematic mutation set, pooled mutants subject to three cycles of growth to post-dia, 2-fold or greater decreased survival after the treatment PMID:20963216
- CHL1: null, homozygous diploid, systematic mutation set, pooled mutants subject to three cycles of growth to post-dia, 2-fold or greater decreased survival after the treatment PMID:20963216
- OAR1: null, homozygous diploid, systematic mutation set, pooled mutants subject to three cycles of growth to post-dia, 2-fold or greater decreased survival after the treatment PMID:20963216; null, classical genetics, cultures grown to saturation and then desiccated, decreased viability, attributed to defective respiratory growth PMID:21840858; null, systematic mutation set, cultures grown to saturation and then desiccated, decreased viability PMID:21840858
- MRPL28: null, homozygous diploid, systematic mutation set, mutant displays greatly reduced growth in rich medium after exposure to air-drying stress for one da PMID:18224659; null, homozygous diploid, systematic mutation set, pooled mutants subject to three cycles of growth to post-dia, 2-fold or greater decreased survival after the treatment PMID:20963216
- LDB19: null, homozygous diploid, systematic mutation set, pooled mutants subject to three cycles of growth to post-dia, 2-fold or greater decreased survival after the treatment PMID:20963216
- GIN4: null, homozygous diploid, systematic mutation set, pooled mutants subject to three cycles of growth to post-dia, 2-fold or greater decreased survival after the treatment PMID:20963216
- UBP14: null, homozygous diploid, systematic mutation set, pooled mutants subject to three cycles of growth to post-dia, 2-fold or greater decreased survival after the treatment PMID:20963216
- ERV14: null, homozygous diploid, systematic mutation set, pooled mutants subject to three cycles of growth to post-dia, 2-fold or greater decreased survival after the treatment PMID:20963216
- YGL235W: null, homozygous diploid, systematic mutation set, pooled mutants subject to three cycles of growth to post-dia, 2-fold or greater decreased survival after the treatment PMID:20963216
- ERD1: null, homozygous diploid, systematic mutation set, pooled mutants subject to three cycles of growth to post-dia, 2-fold or greater decreased survival after the treatment PMID:20963216
- IRC4: null, homozygous diploid, systematic mutation set, pooled mutants subject to three cycles of growth to post-dia, 2-fold or greater decreased survival after the treatment PMID:20963216
- RMD5: null, homozygous diploid, systematic mutation set, pooled mutants subject to three cycles of growth to post-dia, 2-fold or greater decreased survival after the treatment PMID:20963216
- HOC1: null, homozygous diploid, systematic mutation set, pooled mutants subject to three cycles of growth to post-dia, 2-fold or greater decreased survival after the treatment PMID:20963216
- IRC3: null, homozygous diploid, systematic mutation set, pooled mutants subject to three cycles of growth to post-dia, 2-fold or greater decreased survival after the treatment PMID:20963216
- ATP18: null, homozygous diploid, systematic mutation set, pooled mutants subject to three cycles of growth to post-dia, 2-fold or greater decreased survival after the treatment PMID:20963216
- MSN4: null, classical genetics, mutants grown to post-diauxic phase and then subject to desi, moderately affected with 35-60% survival after desiccation PMID:20963216; null, homozygous diploid, systematic mutation set, pooled mutants subject to three cycles of growth to post-dia, 2-fold or greater decreased survival after the treatment PMID:20963216
- LYS20: null, homozygous diploid, systematic mutation set, mutant displays greatly reduced growth in rich medium after exposure to air-drying stress for one da PMID:18224659
- RMD9: null, homozygous diploid, systematic mutation set, mutant displays greatly reduced growth in rich medium after exposure to air-drying stress for one da PMID:18224659
- PRM7: null, systematic mutation set, less than 10% viability after dehydration stress PMID:22181064
- MSS1: null, homozygous diploid, systematic mutation set, pooled mutants subject to three cycles of growth to post-dia, 2-fold or greater decreased survival after the treatment PMID:20963216
- MRP2: null, homozygous diploid, systematic mutation set, mutant displays greatly reduced growth in rich medium after exposure to air-drying stress for one da PMID:18224659; null, homozygous diploid, systematic mutation set, pooled mutants subject to three cycles of growth to post-dia, 2-fold or greater decreased survival after the treatment PMID:20963216
- RIM15: null, homozygous diploid, systematic mutation set, pooled mutants subject to three cycles of growth to post-dia, 2-fold or greater decreased survival after the treatment PMID:20963216
- RPL20A: null, homozygous diploid, systematic mutation set, pooled mutants subject to three cycles of growth to post-dia, 2-fold or greater decreased survival after the treatment PMID:20963216
- BFR1: null, homozygous diploid, systematic mutation set, mutant displays greatly reduced growth in rich medium after exposure to air-drying stress for one da PMID:18224659
- RTT103: null, homozygous diploid, systematic mutation set, pooled mutants subject to three cycles of growth to post-dia, 2-fold or greater decreased survival after the treatment PMID:20963216
- FEN2: null, homozygous diploid, systematic mutation set, mutant displays greatly reduced growth in rich medium after exposure to air-drying stress for one da PMID:18224659
- MAP1: null, homozygous diploid, systematic mutation set, mutant displays greatly reduced growth in rich medium after exposure to air-drying stress for one da PMID:18224659
- FSH1: null, homozygous diploid, systematic mutation set, pooled mutants subject to three cycles of growth to post-dia, 2-fold or greater decreased survival after the treatment PMID:20963216
- GPB1: null, homozygous diploid, systematic mutation set, mutant displays greatly reduced growth in rich medium after exposure to air-drying stress for one da PMID:18224659; null, homozygous diploid, systematic mutation set, pooled mutants subject to three cycles of growth to post-dia, 2-fold or greater decreased survival after the treatment PMID:20963216
- AIM36: null, homozygous diploid, systematic mutation set, pooled mutants subject to three cycles of growth to post-dia, 2-fold or greater decreased survival after the treatment PMID:20963216
- MCT1: null, homozygous diploid, systematic mutation set, mutant displays greatly reduced growth in rich medium after exposure to air-drying stress for one da PMID:18224659
- PSY1: null, homozygous diploid, systematic mutation set, pooled mutants subject to three cycles of growth to post-dia, 2-fold or greater decreased survival after the treatment PMID:20963216
- DNM1 (dynamin-related GTPase DNM1): null, homozygous diploid, systematic mutation set, pooled mutants subject to three cycles of growth to post-dia, 2-fold or greater decreased survival after the treatment PMID:20963216
- CYC1: null, homozygous diploid, systematic mutation set, pooled mutants subject to three cycles of growth to post-dia, 2-fold or greater decreased survival after the treatment PMID:20963216
- URE2: null, homozygous diploid, systematic mutation set, mutant displays greatly reduced growth in rich medium after exposure to air-drying stress for one da PMID:18224659; null, homozygous diploid, systematic mutation set, pooled mutants subject to three cycles of growth to post-dia, 2-fold or greater decreased survival after the treatment PMID:20963216
- XRS2: null, homozygous diploid, systematic mutation set, mutant displays greatly reduced growth in rich medium after exposure to air-drying stress for one da PMID:18224659; null, homozygous diploid, systematic mutation set, pooled mutants subject to three cycles of growth to post-dia, 2-fold or greater decreased survival after the treatment PMID:20963216
- RPN4: null, systematic mutation set, less than 10% viability after dehydration stress PMID:22181064
- ARG82: null, homozygous diploid, systematic mutation set, mutant displays greatly reduced growth in rich medium after exposure to air-drying stress for one da PMID:18224659
- YDR249C: null, homozygous diploid, systematic mutation set, pooled mutants subject to three cycles of growth to post-dia, 2-fold or greater decreased survival after the treatment PMID:20963216
- PEP8: null, homozygous diploid, systematic mutation set, pooled mutants subject to three cycles of growth to post-dia, 2-fold or greater decreased survival after the treatment PMID:20963216
- HPM1: null, homozygous diploid, systematic mutation set, pooled mutants subject to three cycles of growth to post-dia, 2-fold or greater decreased survival after the treatment PMID:20963216
- TAN1: null, homozygous diploid, systematic mutation set, pooled mutants subject to three cycles of growth to post-dia, 2-fold or greater decreased survival after the treatment PMID:20963216

Phenotype: desiccation resistance: decreased
The level of resistance to air-drying or desiccation stress.
Child terms with annotated genes: desiccation resistance: decreased (sirolimus) (1); desiccation resistance: decreased (potassium chloride) (1)
